# alpha-ketoglutarate-dependent xanthine dioxygenase activity

Organism: Aspergillus nidulans FGSC A4
Source: Gene Ontology annotations
Aspect: molecular function
Evidence codes: EXP inferred from experiment; IBA biological aspect of ancestor; IEA electronic annotation

Catalysis of the reaction: xanthine + 2-oxoglutarate + O2 = urate + succinate + CO2.

Genes annotated directly (1):
- ANIA_10081 (TauD/TfdA family dioxygenase): enables, EXP PMID:15948966; EXP PMID:17429948; EXP PMID:18036331; IBA; 1 more

Identifier: GO:0097641
Synonyms: 2-oxoglutarate-dependent xanthine dioxygenase activity
Parent terms: is a 2-oxoglutarate-dependent dioxygenase activity
